GO term: negative regulation of synaptic transmission, GABAergic
Species: Homo sapiens
Database: Gene Ontology annotations
Description: Any process that stops, prevents, or reduces the frequency, rate or extent of GABAergic synaptic transmission, the process of communication from a neuron to another neuron across a synapse using the neurotransmitter gamma-aminobutyric acid (GABA).
Identifier: GO:0032229
Synonyms: down regulation of synaptic transmission, GABAergic; down-regulation of synaptic transmission, GABAergic; downregulation of synaptic transmission, GABAergic
Parent terms: is a regulation of synaptic transmission, GABAergic; is a negative regulation of synaptic transmission
Regulates: negatively regulates synaptic transmission, GABAergic
Aspect: biological process
Evidence codes: IEA electronic annotation; ISS sequence or structural similarity; NAS non-traceable author statement

Genes annotated directly (10):
- GABRA4 (gamma-aminobutyric acid type A receptor subunit alpha4): involved in, NAS PMID:33234346
- NPY5R (neuropeptide Y receptor Y5): involved in, IEA
- GABRB2 (gamma-aminobutyric acid type A receptor subunit beta2): involved in, NAS PMID:33234346
- GABRG2 (gamma-aminobutyric acid type A receptor subunit gamma2): involved in, NAS PMID:33234346
- GABRB3 (gamma-aminobutyric acid type A receptor subunit beta3): involved in, NAS PMID:33234346
- CNR2 (cannabinoid receptor 2): involved in, IEA
- STXBP1 (syntaxin binding protein 1): involved in, ISS
- MDGA1 (MAM domain containing glycosylphosphatidylinositol anchor 1): involved in, ISS; IEA
- GABRB1 (gamma-aminobutyric acid type A receptor subunit beta1): involved in, NAS PMID:33234346
- ADORA1 (adenosine A1 receptor): involved in, IEA

Complexes and other annotated entities (3):
- GABA-A receptor, alpha4-beta1-gamma2 complex: involved in, NAS PMID:33234346
- GABA-A receptor, alpha4-beta2-gamma2: involved in, NAS PMID:33234346
- GABA-A receptor, alpha4-beta3-gamma2: involved in, NAS PMID:33234346
